regulation of collateral sprouting
Danio rerio, Gene Ontology annotations

Any process that modulates the frequency, rate or extent of collateral sprouting.

Identifier: GO:0048670
Parent terms: is a regulation of developmental growth; is a regulation of axonogenesis; is a regulation of extent of cell growth
Regulates: regulates collateral sprouting
Child terms with annotated genes: negative regulation of collateral sprouting (2); regulation of collateral sprouting of intact axon in response to injury (2); regulation of collateral sprouting in absence of injury (5)
Aspect: biological process
Evidence codes: IMP mutant phenotype

Genes annotated directly (1):
- clstn1 (calsyntenin 1): acts upstream of or within, IMP PMID:25009257

Further genes annotated to more specific terms (7):
casp9 epha4a epha4b mapk14a pard3ab pik3ca plxna3
